VANGL2 (Homo sapiens): relations recorded in curated interaction databases

VANGL2 interacts with ABT1 (BioGRID) [PMID 33961781]; AFDN (BioGRID) [PMID 34079125]; ANKRD36B (BioGRID) [PMID 33961781]; AP1M1 (BioGRID) [PMID 23326640]; ARF6 (BioGRID) [PMID 34079125]; ARFRP1 (BioGRID) [PMID 23326640]; ARGLU1 (BioGRID) [PMID 33961781]; ATP2A1 (BioGRID) [PMID 34079125]; B3GAT1 (BioGRID) [PMID 34079125]; BRD2 (BioGRID) [PMID 31753913]; BRD3 (BioGRID) [PMID 31753913]; C11orf52 (BioGRID) [PMID 34079125]; C3orf52 (BioGRID) [PMID 33961781]; CAV1 (BioGRID) [PMID 34079125]; CCDC6 (BioGRID) [PMID 32062451]; CD44 (IntAct/BioGRID) [PMID 28514442, 33961781]; CD6 (BioGRID) [PMID 33961781]; CD79B (IntAct/BioGRID) [PMID 28514442, 33961781]; CDC42 (BioGRID) [PMID 31871319]; CDH5 (IntAct/BioGRID) [PMID 28514442, 33961781]; CTLA4 (BioGRID) [PMID 33961781]; CXADR (BioGRID) [PMID 34079125]; DERL1 (BioGRID) [PMID 34079125]; DIRAS3 (BioGRID) [PMID 34079125]; DLG1 (IntAct) [PMID 29144123, 30126976].
VANGL2 interacts with DNAJC1 (BioGRID) [PMID 33957083]; DNAJC25 (BioGRID) [PMID 33957083]; DNAJC5 (BioGRID) [PMID 33957083]; DNAJC5B (BioGRID) [PMID 33957083]; DPP4 (BioGRID) [PMID 34709727]; DVL1 (HPRD) [PMID 12490194]; DVL2 (BioGRID) [PMID 33961781, 36398662]; DVL3 (IntAct/BioGRID) [PMID 28514442, 33961781]; EBAG9 (BioGRID) [PMID 34079125]; ELOVL5 (BioGRID) [PMID 34079125]; EMD (BioGRID) [PMID 34079125]; EPB41L1 (BioGRID) [PMID 33961781]; EPB41L3 (BioGRID) [PMID 33961781]; EPB41L4A (BioGRID) [PMID 34079125]; ERGIC2 (BioGRID) [PMID 34079125]; EZR (BioGRID) [PMID 34079125]; FGF8 (IntAct/BioGRID) [PMID 28514442, 33961781]; FGFR4 (IntAct/BioGRID) [PMID 35384245]; FLOT1 (BioGRID) [PMID 34079125]; FMR1 (IntAct/BioGRID) [PMID 26949739]; GJA1 (BioGRID) [PMID 34079125]; GJD3 (BioGRID) [PMID 34079125]; GPR156 (IntAct/BioGRID) [PMID 28514442, 33961781]; HDGFL2 (BioGRID) [PMID 33961781]; HFE (BioGRID) [PMID 33961781].
VANGL2 interacts with HSD17B11 (BioGRID) [PMID 34079125]; HSD3B7 (BioGRID) [PMID 34079125]; HSPA8 (IntAct/BioGRID) [PMID 28514442, 33961781]; IL20RA (BioGRID) [PMID 33961781]; IL7R (BioGRID) [PMID 33961781]; JPH4 (IntAct/BioGRID) [PMID 28514442, 33961781]; KBTBD7 (BioGRID) [PMID 33990333]; KCNA2 (BioGRID) [PMID 33961781]; KCNA5 (IntAct/BioGRID) [PMID 28514442, 33961781]; KCNE3 (BioGRID) [PMID 33961781]; KCNS3 (IntAct/BioGRID) [PMID 28514442, 33961781]; KRAS (IntAct/BioGRID) [PMID 30194290, 34079125]; LAMP1 (BioGRID) [PMID 34079125]; LAMP2 (BioGRID) [PMID 34079125]; LAMP3 (BioGRID) [PMID 34079125]; LAMTOR1 (BioGRID) [PMID 34079125]; LMAN1 (BioGRID) [PMID 34079125]; LRRC59 (BioGRID) [PMID 34079125]; LUC7L (BioGRID) [PMID 26186194]; LYN (BioGRID) [PMID 34079125]; MAGI3 (HPRD) [PMID 15195140]; MANSC1 (IntAct/BioGRID) [PMID 28514442, 33961781]; MAPK8 (BioGRID) [PMID 26754771]; MAPT (IntAct) [PMID 35063084]; MARCKS (BioGRID) [PMID 34079125].
VANGL2 interacts with MAST1 (IntAct/BioGRID) [PMID 32707033]; MOB2 (BioGRID) [PMID 37536630]; NFKBIL1 (BioGRID) [PMID 33961781]; NRAS (IntAct/BioGRID) [PMID 30194290, 30639242]; NT5E (IntAct/BioGRID) [PMID 26186194, 28514442, 33961781]; NTRK1 (BioGRID) [PMID 25921289]; NXF2 (BioGRID) [PMID 33961781]; NXF2B (BioGRID) [PMID 33961781]; OCLN (BioGRID) [PMID 34079125]; OTULIN (BioGRID) [PMID 37589075]; OTULINL (BioGRID) [PMID 31056421]; PANX1 (BioGRID) [PMID 34079125]; PARD3 (BioGRID) [PMID 34079125]; PCDHGC4 (BioGRID) [PMID 33961781]; PCM1 (BioGRID) [PMID 32062451]; PKHD1 (BioGRID) [PMID 34079125]; PLCD3 (BioGRID) [PMID 33961781]; PNN (IntAct/BioGRID) [PMID 28514442, 33961781]; POPDC2 (BioGRID) [PMID 26186194]; PRKACA (BioGRID) [PMID 33957083]; PTGER3 (BioGRID) [PMID 26186194]; PTPN1 (BioGRID) [PMID 32877691]; PTPN3 (IntAct/BioGRID) [PMID 28330616, 28675297]; RAB11A (BioGRID) [PMID 34079125]; RAB2A (BioGRID) [PMID 34079125].
VANGL2 interacts with RAB35 (BioGRID) [PMID 34079125]; RAB4A (BioGRID) [PMID 34079125]; RAB5A (BioGRID) [PMID 34079125]; RAB5C (BioGRID) [PMID 34079125]; RAB9A (BioGRID) [PMID 34079125]; RAC1 (BioGRID) [PMID 31871319]; RAC2 (BioGRID) [PMID 31871319]; RAC3 (BioGRID) [PMID 31871319]; RET (BioGRID) [PMID 32062451]; RHBDD1 (BioGRID) [PMID 31177093]; RHBDF2 (BioGRID) [PMID 31177093]; RHOA (BioGRID) [PMID 31871319]; RHOB (BioGRID) [PMID 31871319, 34079125]; RHOC (BioGRID) [PMID 31871319]; RHOD (BioGRID) [PMID 31871319]; RHOF (BioGRID) [PMID 31871319]; RHOG (BioGRID) [PMID 31871319]; RHOH (BioGRID) [PMID 31871319]; RHOJ (BioGRID) [PMID 31871319]; RHOQ (BioGRID) [PMID 31871319]; RHOU (BioGRID) [PMID 31871319]; RHOV (BioGRID) [PMID 31871319]; RMDN3 (BioGRID) [PMID 32877691]; RND1 (BioGRID) [PMID 31871319]; RND2 (BioGRID) [PMID 31871319].
VANGL2 interacts with RND3 (BioGRID) [PMID 31871319]; RNF41 (BioGRID) [PMID 28481871]; RNF43 (BioGRID) [PMID 34702444]; RP9 (BioGRID) [PMID 33961781]; RPL22 (BioGRID) [PMID 33961781]; RPN1 (BioGRID) [PMID 34079125]; RPN2 (BioGRID) [PMID 34079125]; RPS6KA2 (BioGRID) [PMID 31678930]; SAP18 (BioGRID) [PMID 33961781]; SDC2 (IntAct/BioGRID) [PMID 28514442, 33961781]; SDC4 (BioGRID) [PMID 33961781]; SEC61B (BioGRID) [PMID 32788342, 34079125]; SEC62 (BioGRID) [PMID 34079125]; SEC63 (BioGRID) [PMID 33957083]; SIDT2 (BioGRID) [PMID 33961781]; SLC39A8 (IntAct/BioGRID) [PMID 28514442]; SPINT2 (IntAct/BioGRID) [PMID 26186194, 28514442, 33961781]; SPRY2 (BioGRID) [PMID 26186194]; SQSTM1 (BioGRID) [PMID 26754771]; SSR1 (BioGRID) [PMID 34079125]; ST7 (BioGRID) [PMID 29395067]; STX4 (BioGRID) [PMID 34079125]; STX6 (BioGRID) [PMID 34079125]; STX7 (BioGRID) [PMID 34079125]; SV2C (IntAct/BioGRID) [PMID 28514442, 33961781].
VANGL2 interacts with SYNJ2BP (BioGRID) [PMID 33961781]; TEX264 (BioGRID) [PMID 26186194]; TMED7 (BioGRID) [PMID 33961781]; TMEM17 (IntAct/BioGRID) [PMID 26638075]; TMEM216 (IntAct/BioGRID) [PMID 26638075]; TMEM59 (BioGRID) [PMID 33961781]; TMEM9B (IntAct/BioGRID) [PMID 28514442, 33961781]; TMPO (BioGRID) [PMID 34079125]; TMPRSS11B (BioGRID) [PMID 34709727]; TMT1A (BioGRID) [PMID 34079125]; TNFRSF1A (IntAct/BioGRID) [PMID 28514442, 33961781]; TNFRSF1B (BioGRID) [PMID 33961781]; TNFSF18 (BioGRID) [PMID 33961781]; TRIM67 (BioGRID) [PMID 36215168]; TTYH1 (BioGRID) [PMID 33961781]; VANGL1 (BioGRID) [PMID 26754771, 33990333]; VCP (BioGRID) [PMID 33990333]; YWHAG (IntAct) [PMID 17353931]; ZCCHC10 (BioGRID) [PMID 33961781]; ZFPL1 (BioGRID) [PMID 34079125]; ZNRF4 (IntAct/BioGRID) [PMID 28514442, 33961781].
VANGL2 is in a complex with RAC1 (CORUM) [PMID 20067994]; RHOA (CORUM) [PMID 20067994]; SCRIB (CORUM) [PMID 16791850].